Organism: Drosophila melanogaster
Source: Gene Ontology annotations
Aspect: biological process
Evidence codes: IBA biological aspect of ancestor; IEA electronic annotation; IMP mutant phenotype; ISS sequence or structural similarity

Genes annotated directly (6):
- CG11788 (uncharacterized protein): involved in, ISS
- CG18004 (uncharacterized protein): involved in, IBA
- CycE (Cyclin E): involved in, IMP PMID:17940024
- geminin (geminin): involved in, IEA
- PCNA (Proliferating cell nuclear antigen): involved in, IEA
- PCNA2 (Proliferating cell nuclear antigen 2): involved in, IEA

Further genes annotated to more specific terms (27):
ssp otu wg larp dup pn Acf mtSSB Ntan1 Cdc7 Nos tim chif Pka-C1 CG31612 E2f1 gnu Rbf SuUR esg Rif1 Cdk1 plu PolE2 E2f2
CG10336 timeout

GO term: regulation of DNA replication
Any process that modulates the frequency, rate or extent of DNA replication.
Identifier: GO:0006275
Parent terms: is a regulation of DNA metabolic process
Regulates: regulates DNA replication
Child terms with annotated genes: negative regulation of DNA replication (14); positive regulation of DNA replication (14); regulation of DNA-templated DNA replication (21)
